GOMF_SEQUENCE_SPECIFIC_MRNA_BINDING
Mus musculus, MSigDB 2026.2.Mm, GO molecular function

sequence-specific mRNA binding

Exact source: GO:1990825

Members (20):
Dhfr Dhx9 Etf1 Fmr1 Hnrnpa1 L1td1 Larp6 Lin28a Mir135a-1 Mir9-1 Mirlet7g Mvk Nova1 Nova2 Rbm24 Shfl Srsf3 Srsf4 Ssb Tyms
